Organism: Homo sapiens
Source: Enrichr library DisGeNET
Set type: genes associated with a disease
Resource: https://www.disgenet.org

Genes (9):
- CYP1B1 (cytochrome P450 family 1 subfamily B member 1)
- FOXC1 (forkhead box C1)
- FOXC2 (forkhead box C2)
- MTMR2 (myotubularin related protein 2)
- MYOC (myocilin)
- OPTN (optineurin)
- PITX2 (paired like homeodomain 2)
- SBF1 (SET binding factor 1)
- SBF2 (SET binding factor 2)

Gene set: Early-Onset Glaucoma
